milk-proteins
Homo sapiens, Harmonizome dataset Phosphosite Textmining Biological Term Annotations

Set type: biological term
Association: protein-biological term associations by occurrence of biological term in abstracts of publications describing phosphosite on protein
Measurement: association by text-mining

Genes (36):
CRKL BAD FLT3 CSF2RB INSR PTK2B ABL1 RAD51 IL7R PRL IL2RB IL9R JAK2 STAT1 STAT3 FOXO3 AKT1 EGFR BTK FGFR3 STAT5A EPOR MAPK1 JAK3 CSF3R
PRLR CREB1 PECAM1 MAPK3 GAB2 MPL SRC RPS6 GHR PDGFRB STAT5B
